Organism: Homo sapiens
Source: Harmonizome

## lung induction
The close range interaction of two or more cells or tissues that causes the cells of the foregut to change their fates and specify the development of the lung. (Gene Ontology, GO_0060492)
Genes: CTNNB1, WNT2, WNT2B

## sinoatrial valve morphogenesis
The process in which the structure of the sinoatrial valve is generated and organized. (Gene Ontology, GO_0003185)
Genes: MEF2C

## regulation of aldosterone secretion
Any process that modulates the frequency, rate or extent of aldosterone secretion. (Gene Ontology, GO_2000858)
Genes: BMP6, C1QTNF1

## mitotic sister chromatid separation
The process in which sister chromatids are physically detached from each other during mitosis. (Gene Ontology, GO_0051306)
Genes: DIS3L2, TEX14

## acetyl-coa catabolic process
The chemical reactions and pathways resulting in the breakdown of acetyl-CoA, a derivative of coenzyme A in which the sulfhydryl group is acetylated. (Gene Ontology, GO_0046356)
Genes: NUDT7

## endosomal lumen acidification
Any process that reduces the pH of the endosomal lumen, measured by the concentration of the hydrogen ion. (Gene Ontology, GO_0048388)
Genes: AQP11, CLCN3, FASLG

## diadenosine polyphosphate catabolic process
The chemical reactions and pathways resulting in the breakdown of diadenosine polyphosphate, a derivative of the nucleoside adenosine with phosphate groups attached. (Gene Ontology, GO_0015961)
Genes: NUDT3

## positive regulation of glutathione peroxidase activity
Any process that activates or increases the frequency, rate or extent of glutathione peroxidase activity. (Gene Ontology, GO_1903284)
Genes: SNCA

## regulation of ovulation
Any process that modulates the frequency, rate or extent of ovulation, the release of a mature ovum/oocyte from an ovary. (Gene Ontology, GO_0060278)
Genes: GPR149, INHBA, INHBB, PLAT

## endocardial cushion formation
The developmental process pertaining to the initial formation of an endocardial cushion. The endocardial cushion is a specialized region of mesenchymal cells that will give rise to the heart septa and valves. (Gene Ontology, GO_0003272)
Genes: BMPR1A, TBX20

## positive regulation of synaptic vesicle priming
Any process that increases the frequency, rate or extent of synaptic vesicle priming. Synaptic vesicle priming is the formation of SNARE-containing complexes, bringing synaptic vesicle membrane and plasma membranes into close proximity and thereby facilitating membrane fusion. (Gene Ontology, GO_0010808)
Genes: UNC13B

## positive regulation of hair follicle maturation
Any process that activates or increases the frequency, rate or extent of hair follicle maturation. (Gene Ontology, GO_0048818)
Genes: GAL, MSX2, TGFB2, WNT10B

## regulation of t-helper 2 cell activation
Any process that modulates the frequency, rate or extent of T-helper 2 cell activation. (Gene Ontology, GO_2000569)
Genes: PRKCQ, TNFSF4

## detection of endogenous stimulus
The series of events in which an endogenous stimulus is received by a cell and converted into a molecular signal. (Gene Ontology, GO_0009726)
Genes: ABCG1, PKD1L1, PKD2

## hatching
The emergence of an immature organism from a protective structure. (Gene Ontology, GO_0035188)
Genes: GRN, RBBP8, SMARCA4, SMARCB1

## glomerular capillary formation
The process that gives rise to a glomerular capillary. This process pertains to the initial formation of a structure from unspecified parts. (Gene Ontology, GO_0072104)
Genes: BMP4, NOTCH3, PDGFRA, PDGFRB, TCF21

## polyprenol biosynthetic process
The chemical reactions and pathways resulting in the formation of polyprenols, prenols with more than 4 isoprenoid residues, which may be all-trans, or a mixture of cis and trans. (Gene Ontology, GO_0016094)
Genes: DPAGT1

## regulation of somatostatin secretion
Any process that modulates the rate, frequency, extent of the regulated release of somatostatin from secretory granules in the D cells of the pancreas. (Gene Ontology, GO_0090273)
Genes: ADCYAP1

## vocal learning
A behavioral process whose outcome is a relatively long-lasting behavioral change whereby an organism modifies innate vocalizations to imitate sounds produced by others. (Gene Ontology, GO_0042297)
Genes: FOXP2, NRXN1, NRXN2, SHANK3, STRA6

## interleukin-2 biosynthetic process
The chemical reactions and pathways resulting in the formation of interleukin-2. (Gene Ontology, GO_0042094)
Genes: IL18, IL1RAP, PAWR

## response to alkaline ph
Any process that results in a change in state or activity of a cell or an organism (in terms of movement, secretion, enzyme production, gene expression, etc.) as a result of a pH stimulus with pH > 7. pH is a measure of the acidity or basicity of an aqueous solution. (Gene Ontology, GO_0010446)
Genes: ACER1, INSRR, KCNK4

## lysine transport
The directed movement of lysine, 2,6-diaminohexanoic acid, into, out of or within a cell, or between cells, by means of some agent such as a transporter or pore. (Gene Ontology, GO_0015819)
Genes: SLC66A1, SLC7A2, SLC7A3

## positive regulation of peptidyl-cysteine s-nitrosylation
Any process that activates or increases the frequency, rate or extent of peptidyl-cysteine S-nitrosylation. (Gene Ontology, GO_2000170)
Genes: ACE, NOS1AP

## transepithelial ammonium transport
The directed movement of ammonium ions from one side of an epithelium to the other. (Gene Ontology, GO_0070634)
Genes: RHBG, RHCG, SLC12A2

## regulation of dendritic cell dendrite assembly
Any process that modulates the frequency, rate or extent of dendritic cell dendrite assembly. (Gene Ontology, GO_2000547)
Genes: CCL19, CCL21, CCR7

## mesangial cell differentiation
The process in which relatively unspecialized cells acquire specialized structural and/or functional features that characterize the mesangial cells of the kidney as it progresses from its formation to the mature state. (Gene Ontology, GO_0072007)
Genes: CD34

## general adaptation syndrome, behavioral process
The set of behavioral processes that occur as part of the general adaptation syndrome, the response of the body to a strong, stressful stimulus. (Gene Ontology, GO_0051867)
Genes: CRHR1

## d-aspartate import
The directed movement of D-aspartate, the L-enantiomer of the anion of 2-aminopentanedioic acid, into a cell or organelle. (Gene Ontology, GO_0070779)
Genes: SLC1A1, SLC1A2, SLC1A3

## cellular response to cold
Any process that results in a change in state or activity of a cell (in terms of movement, secretion, enzyme production, gene expression, etc.) as a result of a cold stimulus, a temperature stimulus below the optimal temperature for that organism. (Gene Ontology, GO_0070417)
Genes: ABRAXAS2, FOXO1, NFKBIA, RNF34

## regulation of muscle atrophy
Any process that modulates the frequency, rate or extent of muscle atrophy. (Gene Ontology, GO_0014735)
Genes: MYOG


Collection: GO Biological Process Annotations 2015
